Organism: Homo sapiens
Source: miEAA, miRTarBase mature

microRNAs (1):
hsa-miR-30a-5p

microRNA set: MAP1LC3B2
